# ZNF396 (zinc finger protein 396)

Organism: Homo sapiens
Source: ChEA3 tissue library, muscle
Content: genes co-expressed with the factor in samples of this tissue

Co-expressed genes (300):
BRDT, HERC2P5, HERC2P8, ACBD7, EFCAB11, PRSS40A, MYT1L, CA5A, IDO2, ZNF788P, PNLIPRP1, SLC13A5, MTCO1P25, TSPAN10, DZANK1, OR7D2, PYHIN1, AC110926.4, TSLIG3C, SPINK9, GNRHR2, SLC27A5, NOS2P3, SLC19A4P, FAM221A,
ST18, GOLGA6L22, ODF2L, LYPD5, GPR82, C4orf36, USP17L11, TCTN1, CFAP54, OLA1P2, NME7, TBC1D8B, SLC26A8, ASB3, WDR31, TMEM45A, ORC4, C8orf34, AC008132.13, HRG, PIWIL1, RASEF, CTC-281F24.3, FTO, MORC4,
REXO1L1P, TCP10L3, BLOC1S6, MOBP, HYDIN, LRRIQ1, PBOV1, ADAMTSL3, SCGB3A2, C1orf141, NIBAN3, TBC1D32, DNAAF1, EXD1, AC073065.3, SPC25, AGBL2, GABRG3, SULT1B1, LRRC57, RILPL2, GRAMD4P3, GOLGA8CP, WDPCP, ANXA13,
TMEM212, SFT2D2, ZNF716, CYSLTR1, ASTN2, RP11-307A17.2, PCDH11X, FAM228B, PNPLA1, EYS, MAB21L3, GFI1B, OR11A1, RP11-536C10.3, CRIPTO3, MIPOL1, RP11-10O17.1, ARHGAP42P4, CT476828.21, CT476828.5, ARHGAP42P5, FSIP2, DNAH7, KPNA5, GP2,
DNTTIP2, PARP15, CREG2, RP11-809N15.3, ZNF665, RP5-1000K24.2, CHIAP2, CCDC122, HHLA1, SLC35E3, FAM227A, RAD51D, GYG2P1, AC008072.1, NPFFR1, PPIAL4G, IFNA6, KIAA1328, ALG11, KLRD1, XKR9, KIF6, CDC27P3, ZNF971P, LPA,
ZKSCAN3, FAM241A, CCDC148, CRYBB2P1, ANKRD36BP2, CYP4F8, RP11-153M7.3, DCDC1, HTN1, REDIC1, CCDC90B, ZBTB8B, EFCAB6, CFAP65, SCD5, ADAM29, RP11-169L17.3, MTRFR, SPEF2, RP11-624J6.2, TEX9, SFTPB, DISP2, CA6, GLIPR1L2,
SPN, IYD, SLC7A9, ATP9B, FRK, MARVELD3, AIPL1, OR4A14P, RP11-209M4.1, PCDHA4, SLC44A3-AS1, GRIN2B, SEMG2, HTN3, ABCC13, GPR12, SLCO1A2, RPAP2, INTU, CCR4, ATP5MGL, FAM9B, CLDN16, AC009299.4, CDKL5,
AL354828.1, YWHAQP5, FOXD4L5, KIAA2012, ZBTB8A, KCTD19, ZSCAN30, POU2AF1, PACRGL, KSR2, USP33, ANKRD20A3P, MROH2B, CDHR4, ADGRF1, BCAS4, ZNF793, CCDC30, KIR3DX1, C2orf81, AC105342.1, RP11-44F14.1, FAM153CP, PIWIL3, ABCA13,
KYNU, SSTR2, SLFN12L, CSMD3, CFAP69, ZNF829, SLC22A11, CNGB3, LDHAL6CP, AL023806.1, MORC1, ROCK1P1, MPLKIP, C13orf42, VN1R7P, MTCO1P1, GS1-54N10.1, RP11-226E21.4, OFCC1, CYP3A5, EFCAB3, ZNF347, GRM5, TCAF2, CCDC125,
CDH7, DNAH12, XRCC2, WNT9B, FRRS1L, ANKRD20A8P, FAM135B, GALR1, LRTM3, CA5B, SRD5A1, MC2R, STPG2, POTEC, ABHD12B, C15orf40, RP11-341D18.2, AC008565.1, DNAH6, TMCO5A, RP11-526D8.7, PDE6A, C4BPB, EFHC1, WHAMMP3,
LCLAT1, FCRL2, CLN5, SLC9A4, CPHL1P, PRDM7, EIF4E, OLA1P3, GABRG1, ACSM2A, CCDC169, RP11-111M22.2, RAB6C-AS1, OPHN1, TDRD15, ZC3H11D, LILRA2, GOLGA8F, NOPCHAP1, CCDC158, HAP1, UGT2A1, MGAT4D, WHAMMP2, LUZP2,
KMO, OR2H1, RP11-153I24.5, RFX4, SKINT1L, CCDC171, KCNJ15, CHRNA7, MTCO3P39, CDC27P1, DLGAP2, ADAD1, ACSM2B, RP11-455G16.1, RP11-347J14.4, PCSK5, RP11-308D16.2, OPRM1, RP11-74M13.4, SHCBP1L, TEX11, ZNF101, WTIP, KCNE4, ZC3H12D
